Organism: Mus musculus
Source: Gene Ontology annotations
Aspect: biological process
Evidence codes: NAS non-traceable author statement

Genes annotated directly (2):
- Fev (FEV transcription factor, ETS family member): involved in, NAS PMID:25642596
- Gch1 (GTP cyclohydrolase 1): involved in, NAS PMID:25642596

GO term: regulation of serotonin biosynthetic process
Any process that modulates the frequency, rate or extent of serotonin biosynthetic process.
Identifier: GO:1905627
Synonyms: regulation of serotonin anabolism; regulation of serotonin biosynthesis; regulation of serotonin formation; regulation of serotonin synthesis
Parent terms: is a regulation of biosynthetic process
Regulates: regulates serotonin biosynthetic process
